Organism: Homo sapiens
Source: miEAA, NPInter mature

microRNAs (49):
hsa-miR-10b-3p hsa-miR-1264 hsa-miR-1278 hsa-miR-1299 hsa-miR-145-3p hsa-miR-1538 hsa-miR-15b-3p hsa-miR-18a-3p hsa-miR-196a-3p hsa-miR-196b-3p hsa-miR-202-3p hsa-miR-22-3p hsa-miR-2278 hsa-miR-30d-3p hsa-miR-3116 hsa-miR-3126-3p hsa-miR-3128 hsa-miR-3183 hsa-miR-3185 hsa-miR-323a-3p hsa-miR-329-3p hsa-miR-339-3p hsa-miR-362-3p hsa-miR-376a-5p hsa-miR-4254
hsa-miR-4261 hsa-miR-4324 hsa-miR-4458 hsa-miR-4500 hsa-miR-493-3p hsa-miR-494-3p hsa-miR-509-3-5p hsa-miR-509-3p hsa-miR-518c-3p hsa-miR-520g-3p hsa-miR-520h hsa-miR-526b-3p hsa-miR-548c-3p hsa-miR-548k hsa-miR-558 hsa-miR-580-3p hsa-miR-601 hsa-miR-605-5p hsa-miR-644a hsa-miR-664a-3p hsa-miR-744-3p hsa-miR-875-3p hsa-miR-877-3p hsa-miR-98-5p

microRNA set: MED28
